Organism: Homo sapiens
Source: GeneSigDB
Tissue: Lung
Study organism: Human
Platform: Custom cDNA Array
Source paper: PMID 15318170, Table41

Genes (14):
CD82, COL11A1, COL4A1, COL4A2, COL5A1, COL5A2, COL6A3, ITGA5, MMP12, MMP7, NME1, TGFBI, TIMP1, VEGFB

Signature: Lung_Joseph04_14genes
Table 4 List of metastasis associated genes regulated by NaB aGenBank Accession number. bAverage fold change of three experiments.
